Organism: Homo sapiens
Source: ChEA3, ARCHS4 co-expression library
Content: the 300 genes whose expression follows the factor's most closely across public RNA-seq samples

Co-expressed genes (300):
ZFP36, CSRNP1, IER2, KLF2, TNFAIP3, PER1, FOS, DUSP1, SOCS3, TMC8, BTG1, FOSB, ARHGEF1, TSC22D3, RNF166, CYTH1, TBC1D10C, PNRC1, JUND, GADD45B, ARHGAP45, TMC6, JUN, NFKBIA, B2M,
ARHGAP4, CORO7, ZAP70, CD5, HLA-E, BCL3, IL16, TRABD, LIMD2, CXCR4, LIME1, ACAP1, RASGRP2, CEBPD, ARID5A, ZC3H12A, IL10RA, SUN2, PIM3, GSTK1, RASSF5, RASAL3, PPP1R15A, GPSM3, CD6,
ZFP36L2, KLF6, CD3E, PIK3IP1, DUSP2, FMNL1, CEBPB, CCDC88B, ADGRE5, FOSL2, P2RY8, NFKBIZ, IRF1, CYBA, MCL1, LCP2, ITGB2, MYO1G, HCLS1, CD4, ARRDC2, TCIRG1, RIN3, TRADD, EMP3,
SIPA1, FCMR, DENND1C, GMIP, TNFRSF1B, DEF6, NLRP1, PLCB2, TNFRSF14, PARVG, STK10, LSP1, SIGIRR, RASA3, CYTIP, MCUB, LAPTM5, NLRC5, AKNA, PTPRCAP, SEPTIN1, LAT, YWHAE, RELB, DPP7,
NR4A2, BTG2, PIK3CD, HLA-A, DAZAP2, PLK3, SBNO2, CD28, SARAF, PSTPIP1, TBC1D10A, FGD3, TCF7, RNF149, ARHGAP30, HLA-H, IL4R, CORO1A, MAP4K1, RNASET2, LRCH4, ARRB2, CYTH4, EIF1, INPP5D,
FYB1, CRTC2, PTPRC, STAT6, ITGAL, TMEM256-PLSCR3, SYTL1, NFKB2, PBXIP1, EFHD2, ADAM8, EML3, RHOH, PCED1B, NR1H2, PTGER4, SOCS1, NBEAL2, BHLHE40, S1PR1, SHKBP1, WAS, RHOG, TAGAP, RAC2,
CD37, TRAF3IP3, TYK2, ARHGDIB, TAMALIN, FLT3LG, PARP10, CCDC88C, TGFB1, SPOCK2, RELT, ICAM3, PIK3R5, MVP, RARA, BCL6, IRF9, GPR183, NOP53, ADCY7, SELPLG, GRK2, ARHGAP27, NR4A1, P2RY10,
EHBP1L1, PSD4, CD247, CARD11, ELL, CD7, HLA-B, BTN3A1, MYO1F, SH3BP1, EHD1, GSDMD, WASH7P, BIN2, SASH3, ARAP1, CYLD, ARHGAP15, FXYD5, CD53, TAP1, LCK, WIPF1, RBL2, ITM2B,
IKZF1, PRKD2, EVL, GRAMD1A, DNAJB1, DOCK2, RGCC, GRK6, NLRC3, SMAP2, DOK2, MLLT6, CSK, ITPRIP, MYO9B, TOM1, CD52, CIB1, TYMP, FGR, TRBC2, PTPN6, PIM1, LILRB2, ATF3,
RNF126, TLE5, ANXA11, ABCA7, ATG2A, RGS19, FBRS, ALOX5, OGFR, CCND3, ZFP36L1, TSC22D4, STXBP2, ATG16L2, DPEP2, TXNIP, TNFRSF25, MED15, RCSD1, LITAF, PPP1R18, GMFG, HDAC10, ITPKB, C5AR1,
DGKA, AKAP17A, UBA7, OSCAR, GPR132, CFP, UNC13D, S1PR4, EVI2B, GZMM, SPI1, MAN2C1, PPP3CC, KCNA3, CLASRP, MAN2B1, LCP1, PAICS, TICAM1, AP5B1, GLIPR2, TMEM259, PHF1, TSPO, ZNF276,
RHOT2, SLC12A9, HCG4P11, HLA-C, ABHD17A, SGSH, PPM1M, CASP8, LY9, APBB1IP, PRKCH, DNM2, KLF13, SF1, TUBB, GNAI2, TMEM63A, OXNAD1, STX11, TNIP1, VPS37B, AP5Z1, YPEL3, DOCK8, KCNQ1

Transcription factor: JUNB (JunB proto-oncogene, AP-1 transcription factor subunit)
